Organism: Homo sapiens
Source: ChEA3 tissue library, cervix
Content: genes co-expressed with the factor in samples of this tissue

Co-expressed genes (300):
TYRO3P, RP11-497H16.5, HUWE1, ZNF446, MYO19, BBS5, RCC2P4, RP11-680L20.1, SPTBN1, HERC2, RP11-592P9.3, AP000769.1, MICAL3, RP5-979D14.1, KNOP1P2, RP11-452G18.1, MTHFD1L, RP11-451F14.1, SPTBN2, UBR4, LRRC37A4P, AKR7A2P1, TRRAP, TPST2P1, CH17-431G21.1,
PHLPP2, NF1, ACACA, TOP3A, MDN1, AL589743.1, PLEC, CPLANE1, IGF1R, KANSL1, GNL3L, ENOSF1, SMG1P3, TMEM45A, PHB1P12, MARCKSL1P1, TMEM182, ZZEF1, SMG1P4, SLFNL1, MPP3, GAPDHP61, TICRR, AGO2, RPAP2,
ZNF324, POLE, ZXDC, TANC1, LAMC3, RP11-974F13.5, HECTD4, CARS1, SMG1, SMG1P2, RP11-700F16.2, GSTM3P2, PPP1R1AP1, PDCD11, CES3, TMEM44, ORC4, HELLS, AL356585.1, AL356585.2, RP11-39E3.4, TBC1D8B, SULT1B1, BLOC1S6, FANCA,
CEP72, RPL7L1P2, SPG11, GAPDHP51, PRMT1P1, AC018463.4, PGAM1P11, FAM241A, CTPS1, MTG1, ABCA3, KIAA1671, HNRNPMP1, THADA, NOPCHAP1, RP11-115A14.1, CCDC57, POU5F1P4, PDHA1P1, CHCHD4P5, FRK, FAM228B, DZIP1L, SARM1, ZBTB12BP,
MIPOL1, ZCCHC8, EIF4A1P8, HERC2P3, VPS26BP1, HERC2P9, RP11-420K10.1, INTU, ATAD3B, C2CD3, OR13K1P, CACNB1, DPRXP5, RANBP17, WDR27, VN2R10P, EGLN3P1, ACAD9, RP11-193I22.2, ENO1P3, NANOGP1, RP4-728D4.3, ATP10B, DYNC1H1, RP11-1H8.1,
KSR1, SFMBT2, POLA1, KMT2A, LDHAL6CP, KRT18P15, DDX18P1, AP000563.2, RBM22P4, SPIN2A, AHNAK, PRKDC, TRAPPC9, SLC25A6P3, RP11-666F17.2, RP11-98J23.1, LRRC37A2, MACF1, LAMA5, SF3B3, LRRC41, RP11-173G21.1, DLG5, VPS13D, MGA,
RP11-192H23.4, SMYD4, KPNA5, ANKRD18A, ARHGEF28, CHD2, ANGPTL7, CARNS1, ARID2, ASXL1, UTP20, RP11-176H8.1, XPO5, RP3-363L9.1, KRT18P62, TANC2, RNF113B, PHB1P19, EIF5P2, AC004813.1, DDX11, NUTM2G, VPS13B, RP1-154J13.3, ARHGEF17,
SCGB1D5P, WDPCP, RP11-20L24.1, CRTC3, ZNF471, DGCR8, RAB5CP1, RP4-566D2.1, PCNX1, NUP98, AP000347.2, CAD, RP11-436M15.1, ARHGEF4, SPTAN1, EPPK1, SPRN, AP004290.1, CTD-2353N24.1, GAPDHP39, TBC1D10C, YY1P1, KCNK5, IQGAP1, GPR135,
KCTD9P5, RP11-674I16.1, RP11-205A8.3, FANCI, OFD1P17, CHD6, ESPL1, DDX12P, AC093838.4, RP11-113K21.1, RP11-39E3.5, KMT2D, RIF1, FHDC1, CCNL2, MORC4, USP43, PZP, KRT8P39, FAM156A, RPSAP13, RP11-956A19.1, RGL4, RP11-395P16.1, PPM1L,
FBXO46, WI2-88277B6.1, AACS, TUBGCP4, POTEI, SH3GLB2, CPEB3, RNF207, NDUFB4P2, NFX1, POLR3A, RP11-793H13.12, RP11-958N24.1, SMG1P1, SLC38A2, CEP192, ORC6, AL121578.5, YRDCP2, RP11-472I20.6, YAF2, OPHN1, RP11-180P8.5, NHS, TPT1P12,
FGFR2, ZFYVE27, ALMS1, ESYT3, CTD-2522E6.4, SLMAP, PPRC1, RP11-720N19.1, ANAPC1, BRD7P4, SEC13P1, ANGEL1, SNX18P10, MTHFD1P1, PFAS, TAS2R30, CCNB1IP1P1, NPEPPS, RYKP1, CICP5, AC010150.1, RP11-562A8.1, SZT2, TYSND1, RP13-39P12.2,
POTEC, IMPDH1P4, RP1-37M3.8, DENND3, VPS13C, RP11-177N22.2, RP11-3K24.2, SLC38A1, RP11-17E4.1, RP11-491H9.3, RP11-211A18.2, ME3, NDUFA9P1, BTF3P12, ABT1P1, VTI1BP4, NAA40, PNPLA3, ATXN2, RNF213, RP11-556O9.4, AHCTF1, BRCA1, NPLOC4, SPTB

Transcription factor: POU6F2 (POU class 6 homeobox 2)
